Organism: Saccharomyces cerevisiae S288C
Source: Saccharomyces Genome Database phenotype annotations

Genes whose perturbation gives this phenotype (2):
- GPP1 (glycerol-1-phosphatase GPP1): null, classical genetics, acetyl-phosphate degradation impaired in gpp1 and gpp2 deletion strains PMID:27848233
- GPP2 (glycerol-1-phosphatase GPP2): null, classical genetics, acetyl-phosphate degradation impaired in gpp1 and gpp2 deletion strains PMID:27848233

Phenotype: chemical compound accumulation: increased (acetyl phosphate(1-))
Parent terms: is a chemical compound accumulation: increased
